Organism: Gallus gallus
Source: miEAA, miRBase Seed family mature

microRNAs (1):
gga-miR-1640

microRNA set: UGUCACU
